Disease: congenital disorder of glycosylation type II
Species: Xenopus laevis
Database: Alliance of Genome Resources disease annotations
Description: A congenital disorder of glycosylation that involves malfunctioning trimming or processing of the protein-bound oligosaccharide chain.
Identifier: DOID:0050571
Synonyms: CDG II; CDGII; congenital disorder of glycosylation type 2
Parent terms: is a congenital disorder of glycosylation
Child terms with annotated genes: congenital disorder of glycosylation type IIbb (2); congenital disorder of glycosylation type IIr (2); congenital disorder of glycosylation type IIt (2); congenital disorder of glycosylation type IIv (2); congenital disorder of glycosylation type IIw (2); congenital disorder of glycosylation type IIy (2); congenital disorder of glycosylation type IIz (1); congenital disorder of glycosylation type IIa (2); congenital disorder of glycosylation type IIb (1); congenital disorder of glycosylation type IIc (2); congenital disorder of glycosylation type IId (4); congenital disorder of glycosylation type IIe (2); congenital disorder of glycosylation type IIf (2); congenital disorder of glycosylation type IIg (1); congenital disorder of glycosylation type IIh (1); congenital disorder of glycosylation type IIi (1); congenital disorder of glycosylation type IIj (1); congenital disorder of glycosylation type IIk (2); congenital disorder of glycosylation type IIl (2); congenital disorder of glycosylation type IIn (2); congenital disorder of glycosylation type IIp (1); congenital disorder of glycosylation type IIq (1); immunodeficiency 47 (2)
Evidence codes: IEA electronic annotation

Associated genes (3):
- stx5.L (syntaxin 5 L homeolog): implicated via orthology, IEA based on STX5 (Hsa)
- stx5.S (syntaxin 5 S homeolog): implicated via orthology, IEA based on STX5 (Hsa)
- uggt1.L (UDP-glucose glycoprotein glucosyltransferase 1 L homeolog): implicated via orthology, IEA based on UGGT1 (Hsa)

Further genes annotated to more specific terms (40):
atp6ap1.2.L, atp6ap1.2.S, atp6ap2.L, atp6ap2.S, b4galt1.2.L, b4galt1.2.S, b4galt1.L, b4galt1.S, camlg.L, cog1.S, cog2.S, cog3.L, cog3.S, cog4.L, cog5.L, cog6.L, cog6.S, cog7.L, cog7.S, cog8.L, edem3.L, edem3.S, galnt2.L, galnt2.S, get4.L,
get4.S, mgat2.L, mgat2.S, mogs.L, slc35a1.L, slc35a1.S, slc35c1.L, slc35c1.S, slc37a4.L, slc37a4.S, slc39a8.L, slc39a8.S, tmem165.L, tmem165.S, vma12.L
